# Damseh-Danson neurodevelopmental disorder

Organism: Rattus norvegicus
Source: Rat Genome Database disease ontology annotations
Evidence codes: ISO sequence orthology

An autosomal recessive intellectual developmental disability that is characterized by global developmental delay apparent from infancy and that has material basis in homozygous or compound heterozygous mutation in the SNX27 gene on chromosome 1q21.

Genes annotated directly (1):
- Snx27 (sorting nexin 27): ISO from OMIM; ISO from ClinVar PMID:31721175

Identifier: DOID:0051092
Synonyms: NEURODEVELOPMENTAL DISORDER WITH SEIZURES, ABSENT LANGUAGE, AND BEHAVIORAL ABNORMALITIES
Parent terms: is a autosomal recessive intellectual developmental disorder
